Organism: Bos taurus
Source: Gene Ontology annotations
Aspect: molecular function
Evidence codes: IEA electronic annotation; ISS sequence or structural similarity

Genes annotated directly (1):
- CLIP3 (CAP-Gly domain containing linker protein 3): enables, ISS; IEA

Further genes annotated to more specific terms (3):
EPDR1, MAG, PSAP

GO term: ganglioside binding
Binding to a ganglioside, a ceramide oligosaccharide carrying in addition to other sugar residues, one or more sialic acid residues.
Identifier: GO:0035594
Parent terms: is a glycosphingolipid binding; is a ceramide binding
Child terms with annotated genes: ganglioside GM1 binding (2); ganglioside GM2 binding (1); ganglioside GM3 binding (1); ganglioside GT1b binding (2); ganglioside GP1c binding (1)
